Gene set: SEC16A
Species: Homo sapiens
Database: Harmonizome dataset Pathway Commons Protein-Protein Interactions
Description: SEC16 homolog A (S. cerevisiae). This gene encodes a protein that forms part of the Sec16 complex. This protein has a role in protein transport from the endoplasmic reticulum (ER) to the Golgi and mediates COPII vesicle formation at the transitional ER. Alternative splicing results in multiple transcript variants that encode different protein isoforms. [provided by RefSeq, Feb 2013] (NCBI Entrez Gene Database, 9919)
Link: http://www.ncbi.nlm.nih.gov/gene/9919
Set type: interacting protein
Association: protein-protein associations from low-throughput or high-throughput protein-protein interaction data
Measurement: association by data aggregation

Genes (897):
AAK1, ABL1, ABL2, ABRAXAS2, ACACA, ACACB, ACIN1, ACOX3, ACTB, ACTN4, ACTR1A, ACVR1, ACVR1B, ACVR2B, ADAM22, ADAM28, ADCK1, ADD3, ADK, ADNP, AFF4, AGPS, AHCYL1, AHCYL2, AIFM1,
AKAP8, AKAP8L, ALB, ALDOA, ALG13, ALMS1, ALPK3, ALYREF, AMER1, AMOT, AMOTL1, AMOTL2, ANAPC1, ANAPC10, ANAPC5, ANAPC7, ANGPT2, ANKAR, ANKRD28, ANKRD44, ANP32A, ANXA2, AP2A1, AP2A2, AP2B1,
AP2M1, AP3B1, APC, ARAF, ARCN1, ARHGEF2, ARL1, ARL8B, ASF1A, ASH2L, ASPH, ATAD2, ATAD3B, ATF2, ATG2B, ATP1A1, ATP2A3, ATP5F1A, ATP5F1B, ATP5F1C, ATP6V1G2, AURKA, AURKB, AZI2, BACH1,
BAG2, BAG5, BAZ1B, BCAS2, BCL11B, BCL7C, BCLAF1, BDH1, BET1, BMP2K, BMPR1A, BOLA2, BPNT1, BRAF, BRD3, BTK, C1orf35, C2CD5, CAB39, CAD, CALB1, CALCOCO2, CALM1, CALU, CAMK2B,
CAMK2D, CAMK2G, CAMKK2, CAMSAP3, CAND1, CAPZA1, CBL, CCDC138, CCDC59, CCDC77, CCDC88C, CCNH, CCP110, CCT3, CCT4, CDC23, CDC42, CDIPT, CDK1, CDK12, CDK2, CDK5, CDK7, CDK9, CEBPZ,
CELF2, CEP152, CEP192, CEP250, CEP290, CEP295, CEP55, CEP57, CEP72, CEP85, CEP89, CFL1, CGN, CHAF1A, CHCHD3, CHUK, CKB, CKM, CKMT1A, CLASP1, CLK1, CLPB, CLPX, CLTC, CNOT12,
CNTNAP2, CNTROB, COA5, COL1A1, COQ8A, COX5B, CPEB4, CPLX1, CPNE3, CPSF1, CPSF6, CPT1A, CRISPLD2, CRK, CROCC, CRY1, CSE1L, CSK, CSNK1A1, CSNK1D, CSNK1E, CSNK1G3, CSNK2A1, CSNK2A2, CSNK2B,
CTNNB1, CTPS1, CUL2, CUL3, DARS1, DAZAP1, DBR1, DCD, DCK, DCTPP1, DDAH1, DDR1, DDX17, DDX19A, DDX20, DDX27, DDX41, DDX5, DES, DHX9, DICER1, DKC1, DNAJA1, DNAJA2, DNAJA3,
DNAJB1, DNAJB11, DNAJB2, DNAJB5, DNAJB6, DNAJC9, DNM1, DNM2, DNTTIP2, DOK1, DOK2, DPYSL2, DRC4, DSG1, DSP, DTD1, DVL2, DYNLL1, DYNLL2, DYRK1A, EBNA1BP2, ECH1, EEF1A1, EIF2AK1, EIF2AK4,
EIF3B, EIF3J, EIF4ENIF1, EIF5A, ELOB, ELP1, EMD, ENO3, ENTR1, EPHB1, EPHB2, EPHB4, EPM2AIP1, EPRS1, EPS8, ERC1, ERC2, ERLIN2, ESS2, ETV5, ETV6, EXOC1, EXOC4, FAM110B, FAM110C,
FAM193A, FAM199X, FAR1, FARP2, FBF1, FBXO2, FBXW7, FER, FGFR1, FH, FIP1L1, FIS1, FKBP3, FLG2, FLNA, FLNC, FLYWCH1, FRYL, FSCN1, FUBP3, FYCO1, FYN, G3BP1, GAK, GAPDH,
GAPVD1, GATAD2A, GCFC2, GCN1, GDI1, GDI2, GEMIN2, GEMIN4, GFAP, GFPT1, GIPC1, GLMN, GLUD1, GNAI1, GNL3L, GPC4, GRAMD1A, GRB10, GRB2, GRPEL1, GSK3A, GSK3B, GSTM1, GSTP1, GTSE1,
GUK1, H1-10, H1-3, H2BC7, H3C2, HADHA, HADHB, HAX1, HBA2, HCK, HDAC11, HDAC6, HDAC8, HEATR1, HECTD1, HELZ, HEY1, HHIP, HIKESHI, HIPK1, HIRIP3, HJURP, HMGB1, HMMR, HNRNPA0,
HNRNPA1, HNRNPA2B1, HNRNPAB, HNRNPCL1, HNRNPD, HNRNPF, HNRNPK, HNRNPM, HNRNPR, HNRNPU, HOXA9, HOXB9, HOXC8, HOXC9, HRNR, HSD17B12, HSP90AA1, HSP90AB1, HSPA1B, HSPA5, HSPA6, HSPA8, HSPA9, HSPB1, HSPD1,
HUWE1, IARS1, IER3IP1, IGF2BP2, IGF2BP3, IGHG1, IK, IKBKB, IKBKG, IKZF1, ILF3, INPPL1, IPO5, IQCB1, IQGAP2, IQGAP3, IRS4, ITGA11, JAK1, JAK2, KDM1A, KHDRBS1, KIAA0753, KIAA1549, KIF7,
KIFBP, KIRREL1, KIT, KLF16, KLHDC3, KRI1, KRT18, LATS1, LATS2, LDHAL6A, LDHB, LENG1, LIMD1, LIMK1, LIMK2, LOX, LPCAT2, LRPPRC, LSM14A, LSM2, LTN1, LYN, LZTS2, MAG, MAGED1,
MAGI1, MAIP1, MAP1B, MAP2K2, MAP3K11, MAP3K14, MAP3K2, MAP3K3, MAP3K4, MAP4K2, MAP4K5, MAP7D2, MAPK1, MAPK14, MAPK3, MAPK6, MAPK9, MAPRE1, MARCKS, MARK2, MARK3, MARK4, MAZ, MCC, MCCC2,
MDH1, MDN1, MED30, MED8, MELK, MIA3, MKI67, MLF2, MLLT1, MME, MNAT1, MPDZ, MPHOSPH9, MRPL16, MSANTD4, MSH6, MSR1, MSX1, MTA2, MTMR3, MYCBP2, MYH10, MYH9, MYL12A, MYL6,
MYO1C, MYO1D, MZT2A, MZT2B, NACA, NAP1L1, NCK2, NCOR1, NDUFA10, NEFM, NEK11, NEK4, NEK9, NFATC4, NFKB2, NINL, NIPSNAP1, NIPSNAP2, NLK, NONO, NOP2, NOP56, NOTCH1, NOTCH2, NQO2,
NTRK1, NUCLEOLIN, NUDT3, NUP133, NUP153, NUP155, NUP160, NUP188, NUP50, NUP85, NUP93, NUP98, NYNRIN, OBI1, OFD1, OXCT1, P4HA2, PAFAH1B1, PAK4, PALS1, PAN2, PARD3, PATJ, PAXBP1, PCBP2,
PCCA, PCCB, PCM1, PCP4, PCP4L1, PDCD11, PDCD6, PDCD7, PDE4A, PDHA1, PDPK1, PEA15, PEBP1, PER1, PES1, PFDN2, PGAM1, PGD, PGK1, PHIP, PHLDB2, PIBF1, PIK3R1, PIK3R2, PIP4K2C,
PKMYT1, PKN1, PKN3, PKP4, PLAA, PLEKHG1, PLK4, PLS3, PML, PNN, POLR2A, POLR2B, PPAN, PPFIA1, PPFIBP1, PPIL1, PPP1R9A, PPP1R9B, PPP3R1, PPP6C, PPP6R1, PPP6R2, PPP6R3, PRC1, PRDX1,
PRDX4, PRKAA1, PRKAB1, PRKAB2, PRKCA, PRKCB, PRKCD, PRKCQ, PRKD2, PRKDC, PRMT1, PRMT5, PRPF19, PRPF31, PRPF6, PRPF8, PSMA1, PSMA2, PSMA3, PSMA4, PSMA5, PSMA6, PSMA7, PSMB1, PSMB2,
PSMB3, PSMB5, PSMB6, PSMB7, PSMC2, PSMD2, PSTPIP2, PTBP1, PTBP3, PTK2, PTK2B, PTPN11, PTPN12, PTPN13, PTPN14, PTPN18, PUF60, PUM1, QARS, QDPR, RAB10, RAB14, RAB1A, RAB23, RAB35,
RAB3C, RAB8B, RABAC1, RAC3, RAD21, RAD50, RAE1, RAN, RASAL2, RASSF8, RB1, RBFOX2, RBM12B-AS1, RBM14, RBM22, RBM28, RBM34, RBM39, RCBTB1, RCN1, RCN2, RCOR2, REL, RELA, RER1,
RFC3, RIF1, RIPK2, RNF2, RNH1, RNPC3, RPL10, RPL11, RPL12, RPL13, RPL17, RPL18, RPL22, RPL23, RPL24, RPL30, RPL31, RPL35A, RPL36A, RPL38, RPL7, RPL7A, RPL8, RPRD1A, RPS10,
RPS11, RPS13, RPS14, RPS16, RPS17, RPS18, RPS19BP1, RPS2, RPS23, RPS27, RPS28, RPS3A, RPS4X, RPS6, RPS6KA1, RPS6KA2, RPS6KA3, RPS7, RPS8, RPS9, RRBP1, RRP12, RSL1D1, RUNX1, RUVBL1,
RUVBL2, SACK1A, SACK1B, SACK1D, SACK1G, SACK1H, SAV1, SAXO6, SEC13, SEC23A, SEC23B, SEC24B, SEPTIN9, SERBP1, SERPINE1, SERPINH1, SET, SF3A1, SF3B1, SF3B2, SF3B5, SFPQ, SGPL1, SH3BGRL2, SHC1,
SHKBP1, SIK2, SIK3, SIPA1L1, SIPA1L2, SIPA1L3, SIRT7, SKA3, SKP1, SLC25A10, SLC25A3, SLC25A42, SLC25A6, SLC5A3, SLK, SMARCA5, SMARCB1, SMARCC1, SMC1A, SMC3, SMC4, SMN2, SNAP29, SNRNP200, SNRNP35,
SNRPA, SNRPB2, SNRPD2, SNRPE, SNTB1, SNTB2, SNW1, SNX18, SNX22, SNX24, SNX3, SON, SOS1, SOX2, SPATA24, SPEG, SPTA1, SQOR, SRC, SRI, SRP19, SRRM2, SRSF1, SSB, SSBP1,
SSRP1, STAG1, STAG2, STK16, STK3, STK4, STOX2, STXBP1, STXBP4, SUGT1, SUMO1, SVIL, SVOPL, SYK, SYN2, SYNCRIP, SYNE2, TAF15, TANC2, TANK, TAOK1, TAOK3, TARDBP, TBK1, TBKBP1,
TCHP, TEC, TERF1, TERF2, TESK2, TF, TFCP2, TFIP11, TGFBR1, THBS1, THOC2, THRAP3, TIA1, TIMM44, TIMM50, TJP2, TMED10, TMEM94, TMPO, TMX1, TNF, TNFRSF14, TNIK, TNK1, TNK2,
TNPO1, TNPO2, TNRC6A, TNRC6B, TNRC6C, TOPBP1, TP53, TPI1, TPM3, TPM4, TRAF2, TRAF3, TRIM21, TRIM27, TRIM33, TRIM37, TRIM41, TRIP11, TSG101, TTC27, TTF2, TTN, TUBA1A, TUBA1B, TUBA1C,
TUBA4A, TUBA4B, TUBB, TUBB2A, TUBB3, TUBB4B, TUBB6, TUBB8, TUBGCP2, TWF2, TXN, TYK2, UBASH3B, UBC, UBE2K, UBE2V1, UBE3B, UBR5, UCHL1, ULK3, UNC45A, UNK, UPF1, UPF2, USO1,
USP10, USP34, USP47, USP54, USP7, USP9X, USP9Y, UTP14A, UTP18, UTP4, UTP6, UTRN, VAMP2, VAT1, VCP, VPS13B, WDR33, WDR36, WDR41, WDR48, WDR5, WDR74, WDR77, WEE1, WRNIP1,
XAB2, XPO1, XPO5, XPOT, XRCC5, YBX1, YBX2, YBX3, YES1, YIPF1, YKT6, YLPM1, YWHAB, ZFR, ZMAT5, ZMYM2, ZMYM3, ZNF326, ZNF618, ZNF768, ZSCAN2, ZSWIM8
